Gene list: MP:0005130 decreased follicle stimulating hormone level
Species: Mus musculus
Database: Enrichr library MGI Mammalian Phenotype 2017
Set type: genes associated with a phenotype

Genes (11):
Prokr2, Sox3, Gnrhr, Insm1, Prl, Lhx3, Gnrh1, Pitx2, Prop1, Lepr, Gabrb1
